microRNA family: miR-411-5p
Species: Mus musculus
Database: TargetScan Mouse
Method: predicted from conserved seed matches in 3' UTRs; 8mer sites are usually the strongest, then 7mer-m8 and 7mer-A1

Predicted targets whose best site is 7mer-1a (21):
Adamts3, Amd1, Arrdc3, Camkk2, Clcn5, Cpd, Dynlt2b, Fam204a, Hsd17b4, Lrp12, Mphosph8, Prex1, Psmb4, Ranbp2, Rps6ka3, Sema3a, Sp1, Tril, Wnt7a, Yaf2, Zdhhc3

Predicted targets whose best site is 7mer-m8 (50):
Bnip3, Cd200, Tnpo1, Ccdc85c, Hnrnpul1, Camsap1, Gprin3, Zyg11b, Klhl3, Gnaz, Ebf2, Ago1, Slc4a10, Fbxl5, P2rx7, Pum1, Lrig2, Vamp1, Nab1, Morc2a, Mnx1, Mrgprf, Stim2, Foxo1, Rab10,
Rbmx, Csnk1g1, Map3k1, Nav3, Rbm39, Fst, Nos1, Vps53, Dusp1, Rorb, Hnrnpa3, Eif4g2, Mypn, Gtf2i, Set, Atad2b, Bicd1, Auts2, Atp2b4, Grid2, Nkiras1, Rapgef2, Kdm6a, Nudt5, Sf3b3

Predicted targets whose best site is 8mer (26):
Abca13, Akap5, Calml4, D16Ertd472e, Eda, Elfn1, Foxp1, Grm3, Irf2bp2, Maml3, Mfrp, Mosmo, Nfatc2ip, Ninl, Prpf39, Pxdc1, Rab21, Runx1t1, Saal1, Sgcz, Shank2, Slco3a1, Spry4, Ssr1, Zc3h12b,
Zfp148
